Organism: Homo sapiens
Source: DGIdb

Targets (4):
- MPI (mannose phosphate isomerase): DTC
- BAZ2B (bromodomain adjacent to zinc finger domain 2B): DTC
- GNAS (GNAS complex locus): DTC
- EHMT2 (euchromatic histone lysine methyltransferase 2): DTC

Compound: TCMDC-125319
